Set: Colchicine
Species: Homo sapiens
Database: Enrichr library IDG Drug Targets 2022
Set type: protein targets of a drug or compound
Resource: https://drugcentral.org/

Genes (12):
ABCB1 ABCC1 BRD4 CYP3A4 GLRA1 GLRA2 PIM1 TPPP TUBA1A TUBB TUBB2B TUBB4B
